Solute carrier families (SLC)
Homo sapiens, HGNC gene groups

The solute carrier (SLC) group of membrane transport proteins include over 400 members organized into 66 families. Most members of the SLC group are located in the cell membrane. References: PMID:14624363, PMID:23506860, PMID:35901096.

Identifier: HGNC group 752
Child terms with annotated genes: Solute carrier family 56, sideroflexins (SLC56, SFXN) (5); Solute carrier family 70, cyclin and CBS domain divalent metal cation transport mediators (CNNM, SLC70) (4); Solute carrier family 12 (SLC12) (9); Solute carrier family 39  (SLC39) (14); Solute carrier family 1 (SLC1) (7); Solute carrier family 2 (SLC2) (14); Solute carrier family 3 (SLC3) (2); Solute carrier family 4 (SLC4) (10); Solute carrier family 5 (SLC5) (12); Solute carrier family 6 (SLC6) (21); Solute carrier family 7 (SLC7) (14); Solute carrier family 8 (SLC8) (4); Solute carrier family 9 (SLC9) (14); Solute carrier family 10 (SLC10) (7); Solute carrier family 11 (SLC11) (2); Solute carrier family 13 (SLC13) (6); Solute carrier family 14 (SLC14) (2); Solute carrier family 15 (SLC15) (5); Solute carrier family 16 (SLC16) (14); Solute carrier family 17 (SLC17) (9); Solute carrier family 18 (SLC18) (4); Solute carrier family 19 (SLC19) (4); Solute carrier family 20 (SLC20) (2); Solute carrier family 22 (SLC22) (27); Solute carrier family 23 (SLC23) (4); Solute carrier family 24 (SLC24) (5); Solute carrier family 25 (SLC25) (53); Solute carrier family 26 (SLC26) (11); Solute carrier family 27 (SLC27) (6); Solute carrier family 28 (SLC28) (3); Solute carrier family 29 (SLC29) (5); Solute carrier family 30 (SLC30) (11); Solute carrier family 31 (SLC31) (2); Solute carrier family 32 (SLC32) (1); Solute carrier family 33 (SLC33) (2); Solute carrier family 34 (SLC34) (3); Solute carrier family 35 (SLC35) (32); Solute carrier family 36 (SLC36) (4); Solute carrier family 38 (SLC38) (12); Solute carrier family 37 (SLC37) (4); Solute carrier family 40 (SLC40) (1); Solute carrier family 41 (SLC41) (3); Solute carrier family 42 (SLC42) (5); Solute carrier family 43 (SLC43) (3); Solute carrier family 44 (SLC44) (5); Solute carrier family 45 (SLC45) (4); Solute carrier family 46 (SLC46) (3); Solute carrier family 47 (SLC47) (2); Solute carrier family 48 (SLC48) (1); Solute carrier family 49 (SLC49, FLVCR) (4); Solute carrier family 50 (SLC50) (1); Solute carrier family 52 (SLC52) (3); Solute carrier family 53 (SLC53) (1); Solute carrier family 54, mitochondrial pyruvate carriers (SLC54, MPC) (3); Solute carrier family 55, LETM mitochondrial cation/proton exchangers (SLC55, LETM) (3); Solute carrier family 57, NIPA-like magnesium transporters (SLC57, NIPA) (6); Solute carrier family 58 (SLC58) (2); Solute carrier family 59 (SLC59) (3); Solute carrier family 60 (SLC60) (2); Solute carrier family 61 (SLC61) (1)

Solute carrier family 56, sideroflexins (SLC56, SFXN) (5):
- SFXN1 (sideroflexin 1)
- SFXN2 (sideroflexin 2)
- SFXN3 (sideroflexin 3)
- SFXN4 (sideroflexin 4)
- SFXN5 (sideroflexin 5)

Solute carrier family 70, cyclin and CBS domain divalent metal cation transport mediators (CNNM, SLC70) (4):
- CNNM1 (cyclin and CBS domain divalent metal cation transport mediator 1)
- CNNM2 (cyclin and CBS domain divalent metal cation transport mediator 2)
- CNNM3 (cyclin and CBS domain divalent metal cation transport mediator 3)
- CNNM4 (cyclin and CBS domain divalent metal cation transport mediator 4)

Solute carrier family 12 (SLC12) (9):
SLC12A8, SLC12A1, SLC12A3, SLC12A2, SLC12A6, SLC12A7, SLC12A5, SLC12A4, SLC12A9

Solute carrier family 39  (SLC39) (14):
SLC39A1, SLC39A10, SLC39A11, SLC39A12, SLC39A13, SLC39A14, SLC39A2, SLC39A3, SLC39A4, SLC39A5, SLC39A6, SLC39A7, SLC39A8, SLC39A9

Solute carrier family 1 (SLC1) (7):
SLC1A4 SLC1A5 SLC1A7 SLC1A2 SLC1A1 SLC1A3 SLC1A6

Solute carrier family 2 (SLC2) (14):
SLC2A1, SLC2A10, SLC2A11, SLC2A12, SLC2A13, SLC2A14, SLC2A2, SLC2A3, SLC2A4, SLC2A5, SLC2A6, SLC2A7, SLC2A8, SLC2A9

Solute carrier family 3 (SLC3) (2):
- SLC3A1 (solute carrier family 3 member 1)
- SLC3A2 (solute carrier family 3 member 2)

Solute carrier family 4 (SLC4) (10):
SLC4A1, SLC4A10, SLC4A11, SLC4A2, SLC4A3, SLC4A4, SLC4A5, SLC4A7, SLC4A8, SLC4A9

Solute carrier family 5 (SLC5) (12):
- SLC5A2 (solute carrier family 5 member 2)
- SLC5A3 (solute carrier family 5 member 3)
- SLC5A5 (solute carrier family 5 member 5)
- SLC5A4 (solute carrier family 5 member 4)
- SLC5A11 (solute carrier family 5 member 11)
- SLC5A7 (solute carrier family 5 member 7)
- SLC5A9 (solute carrier family 5 member 9)
- SLC5A6 (solute carrier family 5 member 6)
- SLC5A12 (solute carrier family 5 member 12)
- SLC5A8 (solute carrier family 5 member 8)
- SLC5A1 (solute carrier family 5 member 1)
- SLC5A10 (solute carrier family 5 member 10)

Solute carrier family 6 (SLC6) (21):
- SLC6A9 (solute carrier family 6 member 9)
- SLC6A5 (solute carrier family 6 member 5)
- SLC6A21P (solute carrier family 6 member 21, pseudogene)
- SLC6A8 (solute carrier family 6 member 8)
- SLC6A2 (solute carrier family 6 member 2)
- SLC6A20 (solute carrier family 6 member 20)
- SLC6A11 (solute carrier family 6 member 11)
- SLC6A15 (solute carrier family 6 member 15)
- SLC6A14 (solute carrier family 6 member 14)
- SLC6A12 (solute carrier family 6 member 12)
- SLC6A19 (solute carrier family 6 member 19)
- SLC6A3 (solute carrier family 6 member 3)
- SLC6A10P (solute carrier family 6 member 10, pseudogene)
- SLC6A7 (solute carrier family 6 member 7)
- SLC6A18 (solute carrier family 6 member 18)
- SLC6A16 (solute carrier family 6 member 16)
- SLC6A1 (solute carrier family 6 member 1)
- SLC6A6 (solute carrier family 6 member 6)
- SLC6A4 (solute carrier family 6 member 4)
- SLC6A17 (solute carrier family 6 member 17)
- SLC6A13 (solute carrier family 6 member 13)

Solute carrier family 7 (SLC7) (14):
SLC7A15P SLC7A4 SLC7A11 SLC7A8 SLC7A7 SLC7A10 SLC7A14 SLC7A13 SLC7A3 SLC7A6 SLC7A1 SLC7A5 SLC7A2 SLC7A9

Solute carrier family 8 (SLC8) (4):
SLC8A1, SLC8A2, SLC8A3, SLC8B1

Solute carrier family 9 (SLC9) (14):
SLC9A3 SLC9A7 SLC9A9 SLC9B1 SLC9A1 SLC9B2 SLC9A4 SLC9A6 SLC9D1 SLC9A2 SLC9A5 SLC9A8 SLC9C2 SLC9C1

Solute carrier family 10 (SLC10) (7):
SLC10A1, SLC10A2, SLC10A3, SLC10A4, SLC10A5, SLC10A6, SLC10A7

Solute carrier family 11 (SLC11) (2):
- SLC11A2 (solute carrier family 11 member 2)
- SLC11A1 (solute carrier family 11 member 1)

Solute carrier family 13 (SLC13) (6):
OCA2 SLC13A1 SLC13A2 SLC13A3 SLC13A4 SLC13A5

Solute carrier family 14 (SLC14) (2):
SLC14A1, SLC14A2

Solute carrier family 15 (SLC15) (5):
- SLC15A1 (solute carrier family 15 member 1)
- SLC15A2 (solute carrier family 15 member 2)
- SLC15A3 (solute carrier family 15 member 3)
- SLC15A4 (solute carrier family 15 member 4)
- SLC15A5 (solute carrier family 15 member 5)

Solute carrier family 16 (SLC16) (14):
- SLC16A4 (solute carrier family 16 member 4)
- SLC16A14 (solute carrier family 16 member 14)
- SLC16A10 (solute carrier family 16 member 10)
- SLC16A8 (solute carrier family 16 member 8)
- SLC16A6 (solute carrier family 16 member 6)
- SLC16A2 (solute carrier family 16 member 2)
- SLC16A13 (solute carrier family 16 member 13)
- SLC16A7 (solute carrier family 16 member 7)
- SLC16A5 (solute carrier family 16 member 5)
- SLC16A9 (solute carrier family 16 member 9)
- SLC16A11 (solute carrier family 16 member 11)
- SLC16A12 (solute carrier family 16 member 12)
- SLC16A3 (solute carrier family 16 member 3)
- SLC16A1 (solute carrier family 16 member 1)

Solute carrier family 17 (SLC17) (9):
- SLC17A1 (solute carrier family 17 member 1)
- SLC17A2 (solute carrier family 17 member 2)
- SLC17A3 (solute carrier family 17 member 3)
- SLC17A4 (solute carrier family 17 member 4)
- SLC17A5 (solute carrier family 17 member 5)
- SLC17A6 (solute carrier family 17 member 6)
- SLC17A7 (solute carrier family 17 member 7)
- SLC17A8 (solute carrier family 17 member 8)
- SLC17A9 (solute carrier family 17 member 9)

Solute carrier family 18 (SLC18) (4):
SLC18A1, SLC18A2, SLC18A3, SLC18B1

Solute carrier family 19 (SLC19) (4):
SLC19A1, SLC19A2, SLC19A3, SLC19A4P

Solute carrier family 20 (SLC20) (2):
SLC20A2, SLC20A1

Solute carrier family 22 (SLC22) (27):
SLC22A16, SLC22A24, SLC22A7, SVOPL, SLC22A17, SLC22A23, SLC22A15, SLC22A4, SLC22A1, SLC22A20P, SLC22A25, SV2B, SLC22A12, SV2A, SLC22A14, SLC22A11, SLC22A31, SLC22A3, SLC22A9, SLC22A6, SLC22A5, SLC22A10, SVOP, SV2C, SLC22A2,
SLC22A13, SLC22A8

Solute carrier family 23 (SLC23) (4):
- SLC23A1 (solute carrier family 23 member 1)
- SLC23A2 (solute carrier family 23 member 2)
- SLC23A3 (solute carrier family 23 member 3)
- SLC23A4P (solute carrier family 23 member 4, pseudogene)

Solute carrier family 24 (SLC24) (5):
SLC24A2, SLC24A4, SLC24A3, SLC24A1, SLC24A5

Solute carrier family 25 (SLC25) (53):
- SLC25A4 (solute carrier family 25 member 4)
- UCP1 (uncoupling protein 1)
- SLC25A24 (solute carrier family 25 member 24)
- SLC25A34 (solute carrier family 25 member 34)
- SLC25A44 (solute carrier family 25 member 44)
- SLC25A27 (solute carrier family 25 member 27)
- SLC25A31 (solute carrier family 25 member 31)
- SLC25A6 (solute carrier family 25 member 6)
- SLC25A32 (solute carrier family 25 member 32)
- SLC25A12 (solute carrier family 25 member 12)
- SLC25A1 (solute carrier family 25 member 1)
- SLC25A36 (solute carrier family 25 member 36)
- SLC25A21 (solute carrier family 25 member 21)
- SLC25A20 (solute carrier family 25 member 20)
- SLC25A18 (solute carrier family 25 member 18)
- SLC25A25 (solute carrier family 25 member 25)
- SLC25A35 (solute carrier family 25 member 35)
- SLC25A23 (solute carrier family 25 member 23)
- SLC25A53 (solute carrier family 25 member 53)
- SLC25A17 (solute carrier family 25 member 17)
- SLC25A22 (solute carrier family 25 member 22)
- SLC25A47 (solute carrier family 25 member 47)
- SLC25A11 (solute carrier family 25 member 11)
- SLC25A13 (solute carrier family 25 member 13)
- SLC25A48 (solute carrier family 25 member 48)
- SLC25A19 (solute carrier family 25 member 19)
- SLC25A43 (solute carrier family 25 member 43)
- SLC25A38 (solute carrier family 25 member 38)
- SLC25A52 (solute carrier family 25 member 52)
- SLC25A37 (solute carrier family 25 member 37)
- SLC25A15 (solute carrier family 25 member 15)
- SLC25A2 (solute carrier family 25 member 2)
- SLC25A42 (solute carrier family 25 member 42)
- SLC25A29 (solute carrier family 25 member 29)
- SLC25A30 (solute carrier family 25 member 30)
- SLC25A40 (solute carrier family 25 member 40)
- SLC25A51 (solute carrier family 25 member 51)
- SLC25A14 (solute carrier family 25 member 14)
- SLC25A45 (solute carrier family 25 member 45)
- MTCH1 (mitochondrial carrier 1)
- SLC25A16 (solute carrier family 25 member 16)
- SLC25A10 (solute carrier family 25 member 10)
- MTCH2 (mitochondrial carrier 2)
- SLC25A3 (solute carrier family 25 member 3)
- SLC25A41 (solute carrier family 25 member 41)
- SLC25A46 (solute carrier family 25 member 46)
- SLC25A5 (solute carrier family 25 member 5)
- SLC25A39 (solute carrier family 25 member 39)
- SLC25A26 (solute carrier family 25 member 26)
- SLC25A33 (solute carrier family 25 member 33)
- UCP2 (uncoupling protein 2)
- SLC25A28 (solute carrier family 25 member 28)
- UCP3 (uncoupling protein 3)

Solute carrier family 26 (SLC26) (11):
SLC26A1, SLC26A10P, SLC26A11, SLC26A2, SLC26A3, SLC26A4, SLC26A5, SLC26A6, SLC26A7, SLC26A8, SLC26A9

Solute carrier family 27 (SLC27) (6):
SLC27A2, SLC27A6, SLC27A1, SLC27A4, SLC27A5, SLC27A3

Solute carrier family 28 (SLC28) (3):
- SLC28A2 (solute carrier family 28 member 2)
- SLC28A1 (solute carrier family 28 member 1)
- SLC28A3 (solute carrier family 28 member 3)

Solute carrier family 29 (SLC29) (5):
SLC29A4 CLN3 SLC29A3 SLC29A2 SLC29A1

Solute carrier family 30 (SLC30) (11):
- SLC30A4 (solute carrier family 30 member 4)
- SLC30A10 (solute carrier family 30 member 10)
- SLC30A7 (solute carrier family 30 member 7)
- SLC30A9 (solute carrier family 30 member 9)
- SLC30A1 (solute carrier family 30 member 1)
- SLC30A2 (solute carrier family 30 member 2)
- SLC30A6 (solute carrier family 30 member 6)
- SLC30A8 (solute carrier family 30 member 8)
- SLC30A5 (solute carrier family 30 member 5)
- TMEM163 (transmembrane protein 163)
- SLC30A3 (solute carrier family 30 member 3)

Solute carrier family 31 (SLC31) (2):
- SLC31A1 (solute carrier family 31 member 1)
- SLC31A2 (solute carrier family 31 member 2)

Solute carrier family 32 (SLC32) (1):
SLC32A1

Solute carrier family 33 (SLC33) (2):
- SLC33A1 (solute carrier family 33 member 1)
- SLC33A2 (solute carrier family 33 member 2)

Solute carrier family 34 (SLC34) (3):
SLC34A1, SLC34A2, SLC34A3

Solute carrier family 35 (SLC35) (32):
- SLC35A1 (solute carrier family 35 member A1)
- SLC35A2 (solute carrier family 35 member A2)
- SLC35A3 (solute carrier family 35 member A3)
- SLC35A4 (solute carrier family 35 member A4)
- SLC35A5 (solute carrier family 35 member A5)
- SLC35B1 (solute carrier family 35 member B1)
- SLC35B2 (solute carrier family 35 member B2)
- SLC35B3 (solute carrier family 35 member B3)
- SLC35B4 (solute carrier family 35 member B4)
- SLC35C1 (solute carrier family 35 member C1)
- SLC35D1 (solute carrier family 35 member D1)
- SLC35D2 (solute carrier family 35 member D2)
- SLC35D3 (solute carrier family 35 member D3)
- SLC35D4 (solute carrier family 35 member D4)
- SLC35E1 (solute carrier family 35 member E1)
- SLC35E2A (solute carrier family 35 member E2A (pseudogene))
- SLC35E2B (solute carrier family 35 member E2B)
- SLC35E3 (solute carrier family 35 member E3)
- SLC35E4 (solute carrier family 35 member E4)
- SLC35F1 (solute carrier family 35 member F1)
- SLC35F2 (solute carrier family 35 member F2)
- SLC35F3 (solute carrier family 35 member F3)
- SLC35F4 (solute carrier family 35 member F4)
- SLC35F5 (solute carrier family 35 member F5)
- SLC35F6 (solute carrier family 35 member F6)
- SLC35G1 (solute carrier family 35 member G1)
- SLC35G2 (solute carrier family 35 member G2)
- SLC35G3 (solute carrier family 35 member G3)
- SLC35G4 (solute carrier family 35 member G4)
- SLC35G5 (solute carrier family 35 member G5)
- SLC35G6 (solute carrier family 35 member G6)
- SLC35H1 (solute carrier family 35 member H1)

Solute carrier family 36 (SLC36) (4):
- SLC36A1 (solute carrier family 36 member 1)
- SLC36A2 (solute carrier family 36 member 2)
- SLC36A3 (solute carrier family 36 member 3)
- SLC36A4 (solute carrier family 36 member 4)

Solute carrier family 38 (SLC38) (12):
SLC38A7, SLC38A10, SLC38A4, SLC38A9, SLC38A8, SLC38A5, SLC38A12, SLC38A11, SLC38A3, SLC38A2, SLC38A1, SLC38A6

Solute carrier family 37 (SLC37) (4):
SLC37A1, SLC37A3, SLC37A2, SLC37A4

Solute carrier family 40 (SLC40) (1):
- SLC40A1 (solute carrier family 40 member 1)

Solute carrier family 41 (SLC41) (3):
SLC41A2, SLC41A3, SLC41A1

Solute carrier family 42 (SLC42) (5):
RHAG, RHBG, RHCE, RHCG, RHD

Solute carrier family 43 (SLC43) (3):
SLC43A1, SLC43A2, SLC43A3

Solute carrier family 44 (SLC44) (5):
SLC44A1, SLC44A3, SLC44A2, SLC44A5, SLC44A4

Solute carrier family 45 (SLC45) (4):
SLC45A1, SLC45A2, SLC45A3, SLC45A4

Solute carrier family 46 (SLC46) (3):
SLC46A1, SLC46A2, SLC46A3

Solute carrier family 47 (SLC47) (2):
SLC47A1, SLC47A2

Solute carrier family 48 (SLC48) (1):
- SLC48A1 (solute carrier family 48 member 1)

Solute carrier family 49 (SLC49, FLVCR) (4):
SLC49A4, FLVCR1, SLC49A3, FLVCR2

Solute carrier family 50 (SLC50) (1):
SLC50A1

Solute carrier family 52 (SLC52) (3):
- SLC52A1 (solute carrier family 52 member 1)
- SLC52A2 (solute carrier family 52 member 2)
- SLC52A3 (solute carrier family 52 member 3)

Solute carrier family 53 (SLC53) (1):
XPR1

Solute carrier family 54, mitochondrial pyruvate carriers (SLC54, MPC) (3):
MPC1, MPC2, MPC1L

Solute carrier family 55, LETM mitochondrial cation/proton exchangers (SLC55, LETM) (3):
LETM1 LETMD1 LETM2

Solute carrier family 57, NIPA-like magnesium transporters (SLC57, NIPA) (6):
- NIPA2 (NIPA magnesium transporter 2)
- NIPAL1 (NIPA like domain containing 1)
- NIPAL4 (NIPA like domain containing 4)
- NIPA1 (NIPA magnesium transporter 1)
- NIPAL3 (NIPA like domain containing 3)
- NIPAL2 (NIPA like domain containing 2)

Solute carrier family 58 (SLC58) (2):
TUSC3, MAGT1

Solute carrier family 59 (SLC59) (3):
- MFSD12 (major facilitator superfamily domain containing 12)
- MFSD2A (MFSD2 lysolipid transporter A, lysophospholipid)
- MFSD2B (MFSD2 lysolipid transporter B, sphingolipid)

Solute carrier family 60 (SLC60) (2):
SLC60A1 SLC60A2

Solute carrier family 61 (SLC61) (1):
- SLC61A1 (solute carrier family 61 member 1)

Solute carrier family 62 (SLC62, ANKH) (1):
- ANKH (ANKH inorganic pyrophosphate transport regulator)

Solute carrier family 63, sphingosine phosphate transporters (SLC63, SPNS) (3):
SPNS1 SPNS2 SPNS3

Solute carrier family 64 (SLC64, TMEM165) (1):
- TMEM165 (transmembrane protein 165)

Solute carrier family 65 (SLC65) (7):
NPC1 NPC1L1 PTCH2 PTCH1 PTCHD4 PTCHD1 PTCHD3

Solute carrier family 66 (SLC66) (6):
- SLC66A2 (solute carrier family 66 member 2)
- SLC66A1LP (solute carrier family 66 member 1 like, pseudogene)
- SLC66A3 (solute carrier family 66 member 3)
- SLC66A1 (solute carrier family 66 member 1)
- MPDU1 (mannose-P-dolichol utilization defect 1)
- CTNS (cystinosin, lysosomal cystine transporter)

Solute carrier organic anion transporter family (SLCO) (12):
- SLCO1A2 (solute carrier organic anion transporter family member 1A2)
- SLCO1B1 (solute carrier organic anion transporter family member 1B1)
- SLCO1B3 (solute carrier organic anion transporter family member 1B3)
- SLCO1B7 (solute carrier organic anion transporter family member 1B7 (putative))
- SLCO1C1 (solute carrier organic anion transporter family member 1C1)
- SLCO2A1 (solute carrier organic anion transporter family member 2A1)
- SLCO2B1 (solute carrier organic anion transporter family member 2B1)
- SLCO3A1 (solute carrier organic anion transporter family member 3A1)
- SLCO4A1 (solute carrier organic anion transporter family member 4A1)
- SLCO4C1 (solute carrier organic anion transporter family member 4C1)
- SLCO5A1 (solute carrier organic anion transporter family member 5A1)
- SLCO6A1 (solute carrier organic anion transporter family member 6A1)

Solute carrier family 51 (SLC51) (4):
TMEM184B TMEM184C SLC51A TMEM184A

Solute carrier family 67 (SLC67) (2):
- SLC67A1 (solute carrier family 67 member 1)
- SLC67A2 (solute carrier family 67 member 2)

Solute carrier family 68 (SLC68) (2):
SLC68A1 SLC68A2P

Solute carrier family 69 (SLC69) (1):
STRA6

Solute carrier family 71 (SLC71) (3):
- SLC71A1 (solute carrier family 71 member 1)
- SLC71A3P (solute carrier family 71 member 3, pseudogene)
- SLC71A2 (solute carrier family 71 member 2)

Solute carrier family 72 (SLC72) (1):
MFSD1

Solute carrier family 73 (SLC73) (2):
- MFSD6 (major facilitator superfamily domain containing 6)
- MFSD6L (major facilitator superfamily domain containing 6 like)

Solute carrier family 74 (SLC74) (1):
MFSD8

Solute carrier family 75 (SLC75) (1):
SLC75A1

Solute carrier family 76 (SLC76) (1):
RFT1
